Organism: Homo sapiens
Source: CellMarker 2.0
Tissue: Skin
Condition: normal

Marker genes (2):
- CHI3L1 (chitinase 3 like 1): experiment (PMID 35013299)
- TIMP1 (TIMP metallopeptidase inhibitor 1): experiment (PMID 35013299)

Cell type: Inflammatory fibroblast, Skin
Papers: Single cell transcriptomic landscape of diabetic foot ulcers. Nature communications 2022 (PMID 35013299)
